MXI1 (MAX interactor 1, dimerization protein)
Homo sapiens, ChEA3 tissue library, ovary

Content: genes co-expressed with the factor in samples of this tissue

Co-expressed genes (300):
SCAMP1, SLC39A10, IPMK, SHOC2, FAM8A1, SUCLG2, FHIP2A, LMAN1, ITM2B, TRUB1, DSTN, RHOT1, PNRC1, CFAP36, ZBTB44, PGK1, SF3B1, NCOA4, PAIP1, AFTPH, SLC30A9, CFAP97, FAM199X, ZDHHC2, RLF,
ADSS2, FBXL4, ARL5B, RAB18, FAM204A, CGGBP1, TMEM123, MRPS30, ADD3, VEZT, PIK3C2A, MOB1A, MKLN1, BNIP3, ZNF148, DDX6, TBC1D15, MANEA, HIPK3, FOXN2, AHCYL1, GABPA, DSG2, PIGN, PRKRA,
SOCS6, IMPACT, RHOQ, ARHGAP12, ADAM10, C5orf15, ZNF322, CREB1, ALDH18A1, PCNP, NCKAP1, POT1, RBBP9, PCGF5, GINM1, SP3, OPTN, RPL17, PPP2R5A, ANKIB1, PREPL, BMPR1A, CCNG2, ATG5, IFIT5,
HLTF, SPAST, DYM, C5orf24, MOAP1, MAN1A2, ITFG1, TMED2, XRN2, PON2, EIF2S3, ATAD1, RLIM, VPS26A, PPP2R5C, MRPL19, SLC5A3, FBXL3, RAB6A, ATP2C1, LTA4H, SARAF, POLR2M, ZMYM4, ARL5A,
ZNF33B, SLC35A5, MFN1, WDR48, DNAJC10, IREB2, CD46, RIMBP3C, IER3IP1, DNAJC21, RAB9A, ZNF680, MOSPD2, BFAR, RAB5A, RICTOR, TMEM50A, CREG1, PAM, TMEM230, LIN7C, PPP4R2, RPS27, SPIN1, TRMT1L,
ZBTB38, HBP1, SPART, P4HA1, DHX32, LGR4, ST13, UBXN2B, TTC3, PROS1, AGFG1, TM9SF3, BNIP3L, ZBTB33, CCNI, ATP5F1A, ZNF33A, ZBTB1, ZFR, EIF1AX, RWDD4, MINDY2, IBTK, PCYOX1, TXNL1,
BPNT2, ZNF25, SEC62, DRAM2, LMBRD2, MORC3, ZMYND11, ERLEC1, SERP1, PAWR, TCAIM, SREK1IP1, NDUFS1, IKZF5, PJA2, TMED10, CACUL1, RPS8, STT3B, CAT, PRKCI, ZNF24, CASD1, SGCE, SHTN1,
ATP6V1A, B3GNT2, LAMP2, ALG10B, OMA1, SMYD2, PPHLN1, GPBP1, ANAPC16, ZNF800, CANX, HMGN4, PCMTD2, UQCRC2, RIMOC1, CREBRF, AK4, MSH3, LAMTOR3, AP1S2, DDX50, DENND4C, ZBTB41, RAB10, OLA1,
RNASET2, TMED7, ZMYM2, THNSL1, ARRDC3, PRKAA1, PDCD4, FCHO2, RPS11, SLC38A2, PDCD6IP, MBNL2, RYBP, IGBP1, MOB4, PPP1R9A, SLC66A3, SOCS5, DPY19L4, TMTC3, CSNK2A1, GLS, SERINC1, ERMP1, TMEM260,
DNAJB14, ATF6, GOLGA5, GLUD1, AIDA, IFNGR2, TRAPPC11, GNS, ASNSD1, PDS5A, VPS35, MEX3C, LYSMD3, PPM1A, BBS10, OPN3, EIF4B, SMAD2, RAB11FIP2, CDC42, OSGEPL1, OXR1, RPRD1A, RPS4X, FBXO7,
XRCC5, ITCH, CDC50A, HNRNPLL, RAB2A, ATP6V1E1, ICE1, PDK1, MATCAP2, TM9SF2, ZFAND6, GNPAT, ANXA3, ZNF292, UFL1, ZNF451, GNA13, LRRC75A, STAG2, TRAPPC8, RYK, CPD, SUB1, MTPN, UBXN4,
SYAP1, IDE, MAP9, PAQR5, MAGT1, ZNF770, HSD17B12, TNKS2, SEPTIN2, LDHA, FAM114A1, RPS24, RAD17, PPP1CB, ADAM17, SLC71A1, CD24, TSPAN3, PLEKHA1, ATP5MK, BNIP2, CAPZA2, CDK17, LEPROT, VAMP3
